GO term: positive regulation of penile erection
Species: Mus musculus
Database: Gene Ontology annotations
Description: Any process that increases the rate, frequency or extent of penile erection. Penile erection is the hardening, enlarging and rising of the penis which often occurs in the sexually aroused male and enables sexual intercourse. Achieved by increased inflow of blood into the vessels of erectile tissue, and decreased outflow.
Identifier: GO:0060406
Parent terms: is a positive regulation of multicellular organismal process; is a regulation of penile erection; is a positive regulation of reproductive process
Regulates: positively regulates penile erection
Aspect: biological process
Evidence codes: IEA electronic annotation; ISO sequence orthology

Genes annotated directly (3):
- Ednrb (endothelin receptor type B): involved in, ISO; IEA
- Oxt (oxytocin): involved in, ISO; IEA
- P2ry1 (purinergic receptor P2Y, G-protein coupled 1): involved in, ISO; IEA

Genes annotated directly: involved in, ISO (6):
- Vip (vasoactive intestinal polypeptide)
- Ar (androgen receptor)
- Shh (sonic hedgehog signaling molecule)
- Oxtr (oxytocin receptor)
- P2ry2 (purinergic receptor P2Y, G-protein coupled 2)
- Drd4 (dopamine receptor D4)
